Organism: Homo sapiens
Source: Harmonizome dataset DisGeNET Gene-Disease Associations
Set type: disease
Association: gene-disease associations curated from genetic association studies
Measurement: genetic association by data aggregation from genome-wide association and other genetic association studies

Genes (39):
- CDK4 (cyclin dependent kinase 4)
- RELA (RELA proto-oncogene, NF-kB subunit)
- CDKN2A (cyclin dependent kinase inhibitor 2A)
- IL2 (interleukin 2)
- SOD2 (superoxide dismutase 2)
- HES5 (hes family bHLH transcription factor 5)
- CD274 (CD274 molecule)
- MGMT (O-6-methylguanine-DNA methyltransferase)
- IQGAP2 (IQ motif containing GTPase activating protein 2)
- TGFBR2 (transforming growth factor beta receptor 2)
- FJX1 (four-jointed box kinase 1)
- ALK (ALK receptor tyrosine kinase)
- EML4 (EMAP like 4)
- SMO (smoothened, frizzled class receptor)
- PTCH1 (patched 1)
- IQGAP1 (IQ motif containing GTPase activating protein 1)
- NRARP (NOTCH regulated ankyrin repeat protein)
- DTX2 (deltex E3 ubiquitin ligase 2)
- DAPK1 (death associated protein kinase 1)
- S100B (S100 calcium binding protein B)
- PON1 (paraoxonase 1)
- VEGFA (vascular endothelial growth factor A)
- TGM2 (transglutaminase 2)
- CCND1 (cyclin D1)
- AMOT (angiomotin)
- ITGB2 (integrin subunit beta 2)
- PROM1 (prominin 1)
- DLL1 (delta like canonical Notch ligand 1)
- YAP1 (Yes1 associated transcriptional regulator)
- SOX2 (SRY-box transcription factor 2)
- MSH6 (mutS homolog 6)
- MLH1 (mutL homolog 1)
- PCNA (proliferating cell nuclear antigen)
- SIRT1 (sirtuin 1)
- TP53 (tumor protein p53)
- CYP2C9 (cytochrome P450 family 2 subfamily C member 9)
- MRC1 (mannose receptor C-type 1)
- HRAS (HRas proto-oncogene, GTPase)
- SPP1 (secreted phosphoprotein 1)

Gene list: Recurrent Brain Neoplasm
Link: https://www.disgenet.org/browser/0/1/0/C0750977
